Organism: Homo sapiens
Source: Orphanet rare diseases and associated genes

Associated genes (1):
- CSF3R (colony stimulating factor 3 receptor): disease-causing somatic mutation(s), PMID:23656643

Disease: Atypical chronic myeloid leukemia
A rare myelodysplastic/myeloproliferative neoplasm characterized by peripheral blood leukocytosis due to increased numbers of morphologically dysplastic neutrophils and their precursors, hypercellular bone marrow with granulocytic proliferation and dysplasia (with or without dysplasia in the erythroid and megakaryocytic lineages), and prominent dysgranulopoiesis, but no or minimal absolute basophilia or monocytosis. Blasts account for less than 20% of leukocytes in the blood and bone marrow. BCR-ABL1 fusion is absent, as well as PDGFRA, PDGFRB or FGFR1 rearrangement, or PCM1-JAK2. Patients may present with signs and symptoms related to splenomegaly, anemia, or thrombocytopenia. Prognosis is generally poor.
Identifier: ORPHA:98824
Parent terms: is a Myelodysplastic/myeloproliferative disease
